Organism: Drosophila melanogaster
Source: Gene Ontology annotations
Aspect: biological process
Evidence codes: IBA biological aspect of ancestor; IEA electronic annotation; IMP mutant phenotype

Genes annotated directly (5):
- Amph (Amphiphysin): involved in, IMP PMID:11711432
- CG2121 (uncharacterized protein): involved in, IBA
- CG3078 (uncharacterized protein): involved in, IBA
- CG4928 (uncharacterized protein): involved in, IBA
- up (upheld): involved in, IEA

Further genes annotated to more specific terms (9):
Dsk Eaat1 Fkbp12 FMRFa Ms Nox SclA SclB Tk

GO term: regulation of muscle contraction
Any process that modulates the frequency, rate or extent of muscle contraction.
Identifier: GO:0006937
Parent terms: is a regulation of muscle system process
Regulates: regulates muscle contraction
Child terms with annotated genes: regulation of smooth muscle contraction (4); regulation of striated muscle contraction (6); negative regulation of muscle contraction (1); positive regulation of muscle contraction (2)
